Gene list: NCIN87
Species: Homo sapiens
Database: Harmonizome dataset CCLE Cell Line Gene Expression Profiles
Set type: cell line
Association: gene-cell line associations by differential expression of gene across cell lines
Measurement: gene expression by microarray

High expression (183):
WNT11, SULT2B1, SPRY3, IGFL2, KLK14, RAPGEFL1, KRT10-AS1, KCNB2, NAPG, SLC35C1, RPL23, A2ML1, MIEN1, SGPL1, MED1, OSBPL7, SOWAHC, IGSF9B, CAPZA3, A4GALT, CDK12, FGF20, ERBB2, MRPS9, PIP4K2B,
STARD3, PSMB3, GAN, PCGF2, MAOB, GRB7, PPP3CA, FBXL20, CISD3, ZNRF3, KLK11, MAB21L4, TIGD1, SF3B6, ARL15, DOK7, FGF3, AXIN2, KRT23, NIPAL2, CWC25, NR1H3, PIK3C2G, NIPAL4, SP6,
ODAM, ACTL8, DTX2P1-UPK3BP1-PMS2P11, WIPF2, RARG, EXPH5, EDAR, TSPAN1, DGKZ, MINDY2, ABRA, MSLN, MED24, PPP1R1B, SYT8, RDH13, PGAP3, MYH14, JUP, LRAT, LAD1, KLK6, PLEKHA4, CST5, PPIP5K1,
TLNRD1, GPR35, DKFZP434J0226, PRR5, MIPEP, PRR15L, IQCH, C5AR1, DHDH, TNNI2, BRD7, IVL, CDC6, SIM2, BMP4, RPS11, HES1, ABLIM1, SKIL, CACNB1, LAMP5, KREMEN1, CASC3, KRT17, LMF1,
SNRNP70, SLC9A2, BAMBI, C10orf95, ZNF574, ABCA2, SELENOW, PSMD3, MTREX, CKMT2, PRR9, ANXA9, SRRM5, MLLT6, TPRXL, SLC1A5, CAPN15, UQCRB, C6orf132, TSPYL1, IL36R, MSL1, CRYGS, VSIG2, ADAM10,
PURA, XKRX, CCDC186, TNFRSF19, KCNK7, ZC3H4, RBM46, AKT2, LEMD1, CDC42EP4, ZFP57, SLTM, SYMPK, DUSP18, APLNR, EPS8L1, CFAP126, CYSRT1, BAIAP2, KLK10, ADGRG5, EFR3A, SLC26A9, KLC3, DAB2IP,
LOC100130992, KLK7, KLK13, CFAP68, IL20RA, TCAP, RUVBL2, RNF43, TSNARE1, ADCY7, PADI1, KIAA1671, CHRNA5, CHMP4C, CABS1, PTPN4, ABHD17C, UPK3B, HMGA1P4, GJA3, TYW2, HOTAIR, GPR39, EMP2, SMARCE1,
ZNF576, FLJ20712, ZNF565, KITLG, ZNF787, POR, DNAAF3, MYL11

Low expression (252):
PAXIP1, SNHG32, PEX5L, IL9, CCT8L2, DRD3, PTPRT, PIGF, LEP, COPB1, DIP2A, SGSM2, CALCB, SST, KRTAP4-8, SYT16, EDARADD, OSTCP1, FCN1, CRTAM, FGF5, AKIP1, ACTN2, RNASE2, NKIRAS2,
ATP6V0E2, PI4K2B, GPR3, RAX2, SESN2, ABHD16A, MAGEE2, RRAS2, HAPLN4, HTR6, CMC1, TCP11L1, DPYS, PMM1, CENPQ, POU3F2, LCN10, ATG2B, LOC100505774, EPOR, DDX59, GNPDA2, CRNN, TCP11, C8G,
MAGEB6, PSMA6, NFU1, IFRD1, CCDC15, SPACA7, SLC17A1, EIF4G2, DSEL, ARMH4, HTRA4, NR0B1, TMPRSS11B, BRPF3, CRYGA, C6orf62, LOC100130452, ZNF559, NPVF, IGSF10, HPS5, IQCF3, SOX3, HIPK2, NELFE,
BET1L, LOC100289098, CNP, CLEC4F, RIC8A, NDST4, POMT1, ABCB5, TNFRSF13C, TSG101, TAAR1, TFAP2D, ACAN, RIPPLY2, KCNN3, RNF130, NSMAF, ANKRD30B, LINC00687, CARS1, FBXO9, MMUT, ATP6V0D2, COL26A1, TSIX,
OR51E2, KIAA1586, STX12, SIGLEC11, LOC100286922, KLF14, BMP10, CRISP1, IFNA5, LPL, TAF10, GPS2, CFAP54, PPP2R3C, PWAR5, TAS2R14, CD33, HCG18, ZDHHC4, NDUFAF3, RIC3, FCER1A, PPM1M, CLNK, GARIN3,
SLC35F1, EIF1B, FANCE, MAGEA4, PMCHL2, BNIP3, ZNF599, RING1, DEGS1, CCDC198, ZNF215, ZNF277, SLC35E3, LOC93622, C21orf91-OT1, COA8, LINC00311, FBLN7, LOC100507501, POLI, ATP1A4, TMEM205, MMP12, RINT1, LMBRD2,
NUCB2, CFAP97D1, ITIH3, LOC441204, INPP5D, TMEM74, WFDC11, ST7-AS1, MPZ, NLRP14, LINC00528, ZFAND3, APOC3, RDH8, CHIC1, PSMA1, KCNAB3, ICA1L, TAX1BP1, GPN2, SENP3, ABHD4, LINC00161, KCTD20, CNGA4,
GREM2, LYPLA1, BTNL8, CLCN6, CPLANE1, TCEAL9, TNFSF4, PALM2AKAP2, GLT8D1, SRR, CDKN2A-AS1, CST11, MTCL1, SPART, OR2C3, MC3R, AP4S1, IKBIP, KRT78, TREH, BACH1, GREM1, FBXL9P, SFTA3, NR4A3,
HOXD10, KCTD6, VCPIP1, ALKBH3, AGK, SND1, COL28A1, BAG6, CLEC1B, TMEM263, ZNF212, DUSP10, LINC00550, CYREN, CDHR1, MYBPC2, DHX16, ARMC1, ZBTB22, PDPN, ZNF570, SERPINA12, SYCE1, ELP6, OOSP2,
SULT2A1, TBX10, LOC100507217, SGCE, ERICH6, ZNF619, ANGPTL6, DMRT2, BNIP3L, LCP2, WDR25, GRIA3, SEC22C, SND1-IT1, IL17A, METTL6, COG6, LPIN2, ICAM4, PPP1R3E, MTFR1L, APH1B, GLDC, GAMT, PPP3CC,
TMEM25, GPR6
